regulation of mRNA 3'-end processing
Homo sapiens, Gene Ontology annotations

Any process that modulates the frequency, rate or extent of mRNA 3'-end processing, any process involved in forming the mature 3' end of an mRNA molecule.

Identifier: GO:0031440
Parent terms: is a regulation of mRNA processing
Regulates: regulates mRNA 3'-end processing
Child terms with annotated genes: negative regulation of mRNA 3'-end processing (1); positive regulation of mRNA 3'-end processing (5)
Aspect: biological process
Evidence codes: IDA direct assay; IEA electronic annotation; IMP mutant phenotype

Genes annotated directly (9):
- CSTF1 (cleavage stimulation factor subunit 1): involved in, IDA PMID:35177536
- CPEB1 (cytoplasmic polyadenylation element binding protein 1): involved in, IDA PMID:28383716
- CSTF2 (cleavage stimulation factor subunit 2): involved in, IDA PMID:35177536
- AHCYL1 (adenosylhomocysteinase like 1): involved in, IDA PMID:19224921
- CLP1 (cleavage factor polyribonucleotide kinase subunit 1): involved in, IDA PMID:35177536
- PCF11 (PCF11 cleavage and polyadenylation factor subunit): involved in, IDA PMID:35177536
- CDK9 (cyclin dependent kinase 9): involved in, IMP PMID:19575011; IEA
- ZFP36L1 (ZFP36 like 1 zinc finger CCCH-type): involved in, IDA PMID:21832157
- CSTF3 (cleavage stimulation factor subunit 3): involved in, IDA PMID:35177536

Complexes and other annotated entities (2):
- Cleavage stimulation factor complex, CSTF2 variant: involved in, IDA PMID:35177536
- pre-mRNA cleavage factor IIm complex: involved in, IDA PMID:35177536

Further genes annotated to more specific terms (6):
- CDC73 (cell division cycle 73)
- NCBP1 (nuclear cap binding protein subunit 1)
- DHX36 (DEAH-box helicase 36)
- NCBP2 (nuclear cap binding protein subunit 2)
- CCNB1 (cyclin B1)
- BARD1 (BRCA1 associated RING domain 1)
